HELT (Homo sapiens): relations recorded in curated interaction databases

HELT interacts with BAG3 (IntAct/BioGRID) [PMID 32296183]; FZR1 (BioGRID) [PMID 33306668]; GPSM3 (IntAct/BioGRID) [PMID 32296183]; KRTAP6-1 (IntAct/BioGRID) [PMID 32296183]; KRTAP6-2 (IntAct/BioGRID) [PMID 32296183]; LMO4 (IntAct/BioGRID) [PMID 32296183]; MAGEA12 (IntAct/BioGRID) [PMID 32296183]; SORT1 (BioGRID) [PMID 33961781]; TADA2A (BioGRID) [PMID 20508642]; TLE5 (IntAct/BioGRID) [PMID 32296183]; TRAF1 (IntAct/BioGRID) [PMID 32296183]; VPS37C (IntAct/BioGRID) [PMID 32296183].